Organism: Homo sapiens
Source: TFLink, small- and large-scale evidence (part 4 of 5)

Targets, continued:
PHACTR4, PHAF1, PHAX, PHB1, PHB2, PHC1, PHC2, PHC3, PHETA1, PHETA2, PHF1, PHF10, PHF11, PHF12, PHF13, PHF14, PHF19, PHF2, PHF20, PHF20L1, PHF21A, PHF21B, PHF23, PHF24, PHF3,
PHF5A, PHF6, PHF7, PHF8, PHGDH, PHIP, PHKA1, PHKA2, PHKB, PHKG1, PHKG2, PHLDA1, PHLDA2, PHLDA3, PHLDB1, PHLDB2, PHLDB3, PHLPP1, PHLPP2, PHOSPHO1, PHOSPHO2, PHOX2A, PHOX2B, PHPT1, PHRF1,
PHTF1, PHTF2, PHYH, PHYHD1, PHYHIP, PHYHIPL, PHYKPL, PI15, PI16, PI3, PI4K2A, PI4K2B, PI4KA, PI4KB, PIANP, PIAS1, PIAS2, PIAS3, PIAS4, PIBF1, PICALM, PICK1, PIDD1, PIERCE1, PIERCE2,
PIEZO1, PIEZO2, PIF1, PIGA, PIGB, PIGBOS1, PIGC, PIGF, PIGG, PIGH, PIGK, PIGL, PIGM, PIGN, PIGO, PIGP, PIGQ, PIGS, PIGT, PIGU, PIGV, PIGW, PIGX, PIGY, PIGZ,
PIH1D1, PIH1D2, PIK3AP1, PIK3C2A, PIK3C2B, PIK3C2G, PIK3C3, PIK3CA, PIK3CB, PIK3CD, PIK3CG, PIK3IP1, PIK3R1, PIK3R2, PIK3R3, PIK3R4, PIK3R5, PIK3R6, PIKFYVE, PILRA, PILRB, PIM1, PIM2, PIM3, PIMREG,
PIN1, PIN4, PINK1, PINLYP, PINX1, PIP4K2A, PIP4K2B, PIP4K2C, PIP4P1, PIP4P2, PIP5K1A, PIP5K1B, PIP5K1C, PIP5KL1, PIPOX, PIR, PISD, PITHD1, PITPNA, PITPNB, PITPNC1, PITPNM1, PITPNM2, PITPNM3, PITRM1,
PITX1, PITX2, PITX3, PIWIL2, PIWIL4, PJA1, PJA2, PJVK, PKD1, PKD1L1, PKD1L2, PKD2, PKD2L2, PKDCC, PKHD1L1, PKIA, PKIB, PKIG, PKLR, PKM, PKMYT1, PKN1, PKN2, PKN3, PKNOX1,
PKNOX2, PKP1, PKP2, PKP3, PKP4, PLA1A, PLA2G12A, PLA2G15, PLA2G1B, PLA2G2C, PLA2G2D, PLA2G2E, PLA2G2F, PLA2G3, PLA2G4A, PLA2G4B, PLA2G4C, PLA2G4D, PLA2G4F, PLA2G6, PLA2G7, PLA2R1, PLAA, PLAAT1, PLAAT2,
PLAAT3, PLAAT4, PLAAT5, PLAC1, PLAC8, PLAC9, PLAG1, PLAGL1, PLAGL2, PLAT, PLAU, PLAUR, PLB1, PLBD1, PLBD2, PLCB1, PLCB2, PLCB3, PLCB4, PLCD1, PLCD3, PLCD4, PLCE1, PLCG1, PLCG2,
PLCH1, PLCH2, PLCL1, PLCL2, PLCXD1, PLCXD2, PLCZ1, PLD1, PLD2, PLD3, PLD4, PLD5, PLD6, PLEC, PLEK, PLEK2, PLEKHA1, PLEKHA2, PLEKHA3, PLEKHA4, PLEKHA5, PLEKHA6, PLEKHA7, PLEKHA8, PLEKHB1,
PLEKHB2, PLEKHD1, PLEKHF1, PLEKHF2, PLEKHG1, PLEKHG2, PLEKHG3, PLEKHG4, PLEKHG4B, PLEKHG5, PLEKHG6, PLEKHG7, PLEKHH1, PLEKHH2, PLEKHH3, PLEKHJ1, PLEKHM1, PLEKHM2, PLEKHM3, PLEKHN1, PLEKHO1, PLEKHO2, PLG, PLGRKT, PLIN2,
PLIN3, PLIN4, PLIN5, PLK1, PLK2, PLK3, PLK4, PLK5, PLLP, PLOD1, PLOD2, PLOD3, PLP2, PLPBP, PLPP1, PLPP2, PLPP3, PLPP4, PLPP5, PLPP6, PLPP7, PLPPR1, PLPPR2, PLPPR3, PLRG1,
PLS1, PLS3, PLSCR1, PLSCR2, PLSCR3, PLSCR4, PLSCR5, PLTP, PLVAP, PLXDC1, PLXDC2, PLXNA2, PLXNA3, PLXNA4, PLXNB1, PLXNB2, PLXNB3, PLXNC1, PLXND1, PM20D2, PMAIP1, PMCH, PMEL, PMEPA1, PMF1,
PMFBP1, PML, PMM1, PMM2, PMP22, PMPCA, PMPCB, PMS1, PMS2, PMVK, PNCK, PNISR, PNKD, PNKP, PNLDC1, PNMA1, PNMA2, PNMA8A, PNMA8B, PNMT, PNN, PNO1, PNOC, PNP, PNPLA1,
PNPLA2, PNPLA3, PNPLA4, PNPLA5, PNPLA6, PNPLA7, PNPLA8, PNPO, PNPT1, PNRC1, PNRC2, POC1A, POC1B, POC1B-GALNT4, POC5, PODN, PODNL1, PODXL, PODXL2, POFUT1, POFUT2, POFUT3, POFUT4, POGK, POGLUT1,
POGLUT2, POGLUT3, POGZ, POLA1, POLA2, POLB, POLD1, POLD2, POLD3, POLD4, POLDIP2, POLDIP3, POLE, POLE2, POLE3, POLE4, POLG, POLG2, POLH, POLI, POLK, POLL, POLM, POLN, POLQ,
POLR1A, POLR1B, POLR1C, POLR1D, POLR1E, POLR1F, POLR1G, POLR1H, POLR2A, POLR2B, POLR2C, POLR2D, POLR2E, POLR2F, POLR2G, POLR2H, POLR2I, POLR2J, POLR2J3, POLR2K, POLR2L, POLR2M, POLR3A, POLR3B, POLR3C,
POLR3D, POLR3E, POLR3F, POLR3G, POLR3GL, POLR3H, POLR3K, POLRMT, POM121, POM121C, POM121L2, POMC, POMGNT1, POMGNT2, POMK, POMP, POMT1, POMT2, POMZP3, PON1, PON2, PON3, POP1, POP4, POP5,
POP7, POPDC1, POPDC2, POPDC3, POR, PORCN, POSTN, POT1, POTEC, POTEF, POU2AF1, POU2AF3, POU2F1, POU2F2, POU2F3, POU3F1, POU3F2, POU3F3, POU4F1, POU4F2, POU4F3, POU6F1, POU6F2, PPA1, PPA2,
PPAN, PPARA, PPARD, PPARG, PPARGC1A, PPARGC1B, PPAT, PPBP, PPCDC, PPCS, PPDPF, PPEF1, PPFIA1, PPFIA2, PPFIA3, PPFIA4, PPFIBP1, PPFIBP2, PPHLN1, PPIA, PPIB, PPIC, PPID, PPIE, PPIF,
PPIG, PPIH, PPIL1, PPIL2, PPIL3, PPIL4, PPIL6, PPIP5K2, PPL, PPM1A, PPM1B, PPM1D, PPM1E, PPM1F, PPM1G, PPM1H, PPM1J, PPM1K, PPM1L, PPM1M, PPM1N, PPME1, PPOX, PPP1CA, PPP1CB,
PPP1CC, PPP1R10, PPP1R11, PPP1R12A, PPP1R12B, PPP1R12C, PPP1R13B, PPP1R13L, PPP1R14A, PPP1R14B, PPP1R14C, PPP1R15A, PPP1R15B, PPP1R16A, PPP1R16B, PPP1R17, PPP1R18, PPP1R1A, PPP1R1B, PPP1R1C, PPP1R2, PPP1R21, PPP1R26, PPP1R27, PPP1R35,
PPP1R36, PPP1R37, PPP1R3B, PPP1R3C, PPP1R3D, PPP1R3E, PPP1R3F, PPP1R3G, PPP1R42, PPP1R7, PPP1R8, PPP1R9A, PPP1R9B, PPP2CA, PPP2CB, PPP2R1A, PPP2R1B, PPP2R2A, PPP2R2C, PPP2R2D, PPP2R3A, PPP2R3B, PPP2R3C, PPP2R5A, PPP2R5B,
PPP2R5C, PPP2R5D, PPP2R5E, PPP3CA, PPP3CB, PPP3CC, PPP3R1, PPP4C, PPP4R1, PPP4R2, PPP4R3A, PPP4R3B, PPP4R4, PPP5C, PPP5D1P, PPP6C, PPP6R1, PPP6R2, PPP6R3, PPRC1, PPT1, PPT2, PPTC7, PPWD1, PPY,
PQBP1, PRAC1, PRAC2, PRADC1, PRAF2, PRAG1, PRAM1, PRAME, PRAP1, PRC1, PRCC, PRCD, PRCP, PRDM1, PRDM10, PRDM11, PRDM12, PRDM13, PRDM14, PRDM15, PRDM16, PRDM2, PRDM4, PRDM5, PRDM6,
PRDM8, PRDX1, PRDX2, PRDX3, PRDX4, PRDX5, PRDX6, PREB, PRELID1, PRELID2, PRELID3A, PRELID3B, PRELP, PREP, PREPL, PREX1, PREX2, PRF1, PRG2, PRG3, PRG4, PRH1, PRICKLE1, PRICKLE2, PRICKLE3,
PRICKLE4, PRIM1, PRIM2, PRIMA1, PRIMPOL, PRKAA1, PRKAA2, PRKAB1, PRKAB2, PRKACA, PRKACB, PRKAG1, PRKAG2, PRKAR1A, PRKAR1B, PRKAR2A, PRKAR2B, PRKCA, PRKCB, PRKCD, PRKCE, PRKCG, PRKCH, PRKCI, PRKCQ,
PRKCSH, PRKCZ, PRKD1, PRKD2, PRKD3, PRKDC, PRKN, PRKRA, PRKRIP1, PRKX, PRL, PRLH, PRLR, PRMT1, PRMT2, PRMT2IP, PRMT3, PRMT5, PRMT6, PRMT7, PRMT8, PRMT9, PRND, PRNP, PRNT,
PROB1, PROC, PROCA1, PROCR, PRODH2, PROK2, PROKR1, PROKR2, PROM1, PROM2, PRORP, PROS1, PROSER1, PROSER2, PROSER3, PROX1, PROZ, PRP4K, PRPF18, PRPF19, PRPF3, PRPF31, PRPF38A, PRPF38B, PRPF39,
PRPF4, PRPF40A, PRPF40B, PRPF6, PRPF8, PRPH, PRPS1, PRPS2, PRPSAP1, PRPSAP2, PRR11, PRR12, PRR13, PRR14, PRR14L, PRR15, PRR15L, PRR16, PRR18, PRR19, PRR25, PRR29, PRR3, PRR30, PRR34,
PRR35, PRR36, PRR4, PRR5, PRR5-ARHGAP8, PRR5L, PRR7, PRRC1, PRRC2A, PRRC2B, PRRC2C, PRRG1, PRRG2, PRRG3, PRRG4, PRRT1, PRRT1B, PRRT2, PRRT3, PRRT4, PRRX1, PRRX2, PRSS1, PRSS12, PRSS16,
PRSS2, PRSS21, PRSS22, PRSS23, PRSS27, PRSS35, PRSS36, PRSS41, PRSS46P, PRSS48, PRSS50, PRSS51, PRSS53, PRSS55, PRSS56, PRSS57, PRSS8, PRTFDC1, PRTG, PRTN3, PRUNE1, PRUNE2, PRX, PRXL2A, PRXL2B,
PRXL2C, PSAP, PSAT1, PSCA, PSD, PSD2, PSD3, PSD4, PSEN1, PSEN2, PSENEN, PSIP1, PSKH1, PSKH2, PSMA1, PSMA2, PSMA3, PSMA4, PSMA5, PSMA6, PSMA7, PSMB1, PSMB10, PSMB11, PSMB2,
PSMB3, PSMB4, PSMB5, PSMB6, PSMB7, PSMB8, PSMB9, PSMC1, PSMC2, PSMC3, PSMC3IP, PSMC4, PSMC5, PSMC6, PSMD1, PSMD10, PSMD11, PSMD12, PSMD13, PSMD14, PSMD2, PSMD3, PSMD4, PSMD5, PSMD6,
PSMD7, PSMD8, PSMD9, PSME1, PSME2, PSME3, PSME3IP1, PSME4, PSMF1, PSMG1, PSMG2, PSMG3, PSMG4, PSORS1C1, PSPC1, PSPH, PSRC1, PSTK, PSTPIP1, PSTPIP2, PTAFR, PTAR1, PTBP1, PTBP2, PTBP3,
PTCD1, PTCD2, PTCD3, PTCH1, PTCH2, PTCHD1, PTCRA, PTDSS1, PTDSS2, PTEN, PTER, PTF1A, PTGDR2, PTGDS, PTGER1, PTGER2, PTGER3, PTGER4, PTGES, PTGES2, PTGES3, PTGES3L, PTGFR, PTGFRN, PTGIR,
PTGIS, PTGR1, PTGR2, PTGR3, PTGS1, PTGS2, PTH1R, PTH2R, PTHLH, PTK2, PTK2B, PTK6, PTK7, PTMA, PTMS, PTOV1, PTP4A1, PTP4A2, PTP4A3, PTPA, PTPDC1, PTPMT1, PTPN1, PTPN11, PTPN12,
PTPN13, PTPN14, PTPN18, PTPN2, PTPN21, PTPN22, PTPN23, PTPN3, PTPN4, PTPN5, PTPN6, PTPN7, PTPN9, PTPRA, PTPRB, PTPRC, PTPRCAP, PTPRD, PTPRE, PTPRF, PTPRG, PTPRH, PTPRJ, PTPRK, PTPRM,
PTPRN2, PTPRO, PTPRR, PTPRS, PTPRU, PTPRZ1, PTRH1, PTRH2, PTRHD1, PTS, PTTG1, PTTG1IP, PTX3, PUDP, PUF60, PUM1, PUM2, PUM3, PURA, PURB, PURG, PUS1, PUS10, PUS3, PUS7,
PUS7L, PUSL1, PVALB, PVALEF, PVR, PWP1, PWP2, PWWP2A, PWWP2B, PWWP3A, PXDC1, PXDN, PXK, PXMP2, PXMP4, PXN, PXT1, PXYLP1, PYCARD, PYCR1, PYCR2, PYCR3, PYGB, PYGL, PYGM,
PYGO1, PYGO2, PYM1, PYROXD1, PYROXD2, PYURF, PYY, QARS1, QDPR, QKI, QNG1, QPCT, QPCTL, QPRT, QRFP, QRICH1, QRICH2, QRSL1, QSER1, QSOX1, QSOX2, QTGAL, QTMAN, QTRT1, QTRT2,
R3HCC1, R3HCC1L, R3HDM1, R3HDM2, R3HDM4, R3HDML, RAB10, RAB11A, RAB11B, RAB11FIP1, RAB11FIP2, RAB11FIP3, RAB11FIP4, RAB11FIP5, RAB12, RAB13, RAB14, RAB15, RAB17, RAB18, RAB19, RAB1A, RAB1B, RAB20, RAB21,
RAB22A, RAB23, RAB24, RAB25, RAB26, RAB27A, RAB27B, RAB28, RAB29, RAB2A, RAB2B, RAB30, RAB31, RAB32, RAB33A, RAB33B, RAB34, RAB35, RAB36, RAB37, RAB38, RAB39A, RAB39B, RAB3A, RAB3C,
RAB3D, RAB3GAP1, RAB3GAP2, RAB3IL1, RAB3IP, RAB40A, RAB40B, RAB40C, RAB42, RAB43, RAB44, RAB4A, RAB4B, RAB5A, RAB5B, RAB5C, RAB5IF, RAB6A, RAB6B, RAB6D, RAB7A, RAB7B, RAB8A, RAB8B, RAB9A,
RABAC1, RABEP1, RABEP2, RABEPK, RABGAP1, RABGAP1L, RABGEF1, RABGGTA, RABGGTB, RABIF, RABL2A, RABL2B, RABL3, RABL6, RAC1, RAC2, RAC3, RACGAP1, RACK1, RAD1, RAD17, RAD18, RAD21, RAD21L1, RAD23A,
RAD23B, RAD50, RAD51, RAD51AP1, RAD51AP2, RAD51B, RAD51C, RAD51D, RAD52, RAD54B, RAD54L, RAD54L2, RAD9A, RAD9B, RADIL, RADX, RAE1, RAET1E, RAET1G, RAET1L, RAF1, RAG1, RAG2, RAI1, RAI14,
RALA, RALB, RALBP1, RALGAPA1, RALGAPA2, RALGAPB, RALGDS, RALGPS1, RALGPS2, RALY, RALYL, RAMAC, RAMP1, RAMP2, RAN, RANBP1, RANBP10, RANBP17, RANBP2, RANBP3, RANBP6, RANBP9, RANGAP1, RANGRF, RAP1A,
RAP1B, RAP1GAP, RAP1GAP2, RAP1GDS1, RAP2A, RAP2B, RAP2C, RAPGEF1, RAPGEF2, RAPGEF3, RAPGEF4, RAPGEF5, RAPGEF6, RAPGEFL1, RAPH1, RARA, RARB, RARG, RARRES1, RARRES2, RARS1, RARS2, RASA1, RASA2, RASA3,
RASAL1, RASAL2, RASAL3, RASD1, RASD2, RASEF, RASGEF1A, RASGEF1B, RASGEF1C, RASGRF1, RASGRP1, RASGRP2, RASGRP3, RASGRP4, RASIP1, RASL10A, RASL10B, RASL11A, RASL11B, RASL12, RASSF1, RASSF10, RASSF2, RASSF3, RASSF4,
RASSF5, RASSF6, RASSF7, RASSF8, RASSF9, RAVER1, RAVER2, RB1, RB1CC1, RBAK, RBAK-RBAKDN, RBBP4, RBBP5, RBBP6, RBBP7, RBBP8, RBBP8NL, RBBP9, RBCK1, RBFA, RBFOX1, RBFOX2, RBFOX3, RBIS, RBKS,
RBL1, RBL2, RBM10, RBM11, RBM12, RBM12B, RBM14, RBM15, RBM15B, RBM17, RBM18, RBM19, RBM20, RBM22, RBM23, RBM24, RBM25, RBM26, RBM27, RBM28, RBM3, RBM33, RBM34, RBM38, RBM39,
RBM4, RBM41, RBM42, RBM43, RBM44, RBM45, RBM47, RBM48, RBM4B, RBM5, RBM6, RBM7, RBM8A, RBMS1, RBMS2, RBMS3, RBMX, RBMX2, RBMXL1, RBP1, RBP2, RBP4, RBP5, RBP7, RBPJ,
RBPJL, RBPMS, RBPMS2, RBSN, RBX1, RC3H1, RC3H2, RCAN1, RCAN2, RCAN3, RCBTB1, RCBTB2, RCC1, RCC1L, RCC2, RCCD1, RCE1, RCHY1, RCL1, RCN1, RCN2, RCN3, RCOR1, RCOR2, RCOR3,
RCSD1, RD3, RDH10, RDH11, RDH13, RDH14, RDH5, RDM1, RDX, REC8, RECK, RECQL, RECQL4, RECQL5, REEP2, REEP3, REEP4, REEP5, REEP6, REL, RELA, RELB, RELCH, RELL1, RELL2,
RELN, RELT, REM1, REM2, REN, RENBP, REPIN1, REPS1, REPS2, RER1, RERE, RERG, RESF1, RESP18, REST, RET, RETN, RETNLB, RETREG1, RETREG2, RETREG3, RETSAT, REV1, REV3L, REX1BD,
REXO1, REXO2, REXO4, REXO5, RFC1, RFC2, RFC3, RFC4, RFC5, RFESD, RFFL, RFK, RFLNA, RFNG, RFPL2, RFT1, RFTN1, RFWD3, RFX1, RFX2, RFX3, RFX4, RFX5, RFX6, RFX7,
RFX8, RFXANK, RFXAP, RGCC, RGL1, RGL2, RGL3, RGL4, RGMA, RGMB, RGN, RGP1, RGPD8, RGR, RGS1, RGS10, RGS11, RGS12, RGS14, RGS16, RGS17, RGS18, RGS19, RGS2, RGS20,
RGS22, RGS3, RGS4, RGS5, RGS6, RGS7, RGS9, RGS9BP, RGSL1, RHAG, RHBDD1, RHBDD2, RHBDD3, RHBDF1, RHBDF2, RHBDL1, RHBDL2, RHBDL3, RHBG, RHCE, RHCG, RHD, RHEB, RHEBL1, RHEX,
RHNO1, RHOA, RHOB, RHOBTB1, RHOBTB2, RHOBTB3, RHOC, RHOD, RHOF, RHOG, RHOH, RHOJ, RHOQ, RHOT1, RHOT2, RHOU, RHOV, RHPN1, RHPN2, RIBC1, RIBC2, RIC1, RIC3, RIC8A, RIC8B,
RICTOR, RIDA, RIF1, RIGI, RIIAD1, RILP, RILPL1, RILPL2, RIMBP2, RIMBP3, RIMKLA, RIMKLB, RIMOC1, RIMS1, RIMS2, RIMS3, RIMS4, RIN1, RIN2, RIN3, RING1, RINL, RINT1, RIOK1, RIOK2,
RIOK3, RIOX1, RIOX2, RIPK1, RIPK2, RIPK3, RIPK4, RIPOR1, RIPOR2, RIPOR3, RIPPLY2, RIT1, RITA1, RLF, RLIG1, RLIM, RLN1, RLN2, RLN3, RMC1, RMDN1, RMDN2, RMDN3, RMI1, RMI2,
RMND1, RMND5A, RMND5B, RMP64, RNASE11, RNASE2, RNASE3, RNASE4, RNASE6, RNASE7, RNASE8, RNASEH1, RNASEH2A, RNASEH2B, RNASEH2C, RNASEK, RNASEK-C17orf49, RNASEL, RNASET2, RND1, RND2, RND3, RNF10, RNF103, RNF11,
RNF111, RNF112, RNF113A, RNF114, RNF115, RNF121, RNF122, RNF123, RNF125, RNF126, RNF13, RNF130, RNF135, RNF138, RNF139, RNF14, RNF141, RNF144A, RNF144B, RNF145, RNF146, RNF149, RNF150, RNF151, RNF152,
RNF157, RNF166, RNF167, RNF168, RNF169, RNF170, RNF175, RNF180, RNF181, RNF182, RNF183, RNF185, RNF186, RNF187, RNF19A, RNF19B, RNF2, RNF20, RNF207, RNF208, RNF212, RNF212B, RNF213, RNF214, RNF215,
RNF216, RNF217, RNF220, RNF222, RNF223, RNF224, RNF225, RNF227, RNF24, RNF25, RNF26, RNF31, RNF32, RNF34, RNF38, RNF39, RNF4, RNF40, RNF41, RNF43, RNF44, RNF5, RNF6, RNF7, RNF8,
RNFT1, RNFT2, RNGTT, RNH1, RNLS, RNMT, RNPC3, RNPEP, RNPEPL1, RNPS1, RO60, ROBO1, ROBO2, ROBO3, ROBO4, ROCK1, ROCK2, ROGDI, ROM1, ROMO1, ROPN1B, ROPN1L, ROR1, ROR2, RORA,
RORB, RORC, RP1, RP2, RP9, RPA1, RPA2, RPA3, RPAIN, RPAP1, RPAP2, RPAP3, RPE, RPEL1, RPF1, RPF2, RPGR, RPGRIP1, RPGRIP1L, RPH3A, RPH3AL, RPIA, RPL10, RPL10A, RPL11,
RPL12, RPL13, RPL13A, RPL14, RPL15, RPL17, RPL17-C18orf32, RPL18, RPL18A, RPL19, RPL21, RPL22, RPL22L1, RPL23, RPL23A, RPL24, RPL26, RPL26L1, RPL27, RPL27A, RPL28, RPL29, RPL3, RPL30, RPL31,
RPL32, RPL34, RPL35, RPL35A, RPL36, RPL36A, RPL36A-HNRNPH2, RPL36AL, RPL37, RPL37A, RPL38, RPL39, RPL39L, RPL3L, RPL4, RPL41, RPL5, RPL6, RPL7, RPL7A, RPL7L1, RPL8, RPL9, RPLP0, RPLP1,
RPLP2, RPN1, RPN2, RPP14, RPP21, RPP25, RPP25L, RPP30, RPP38, RPP40, RPRD1A, RPRD1B, RPRD2, RPRM, RPRML, RPS10, RPS10-NUDT3, RPS11, RPS12, RPS13, RPS14, RPS15, RPS15A, RPS16, RPS17,
RPS18, RPS19, RPS19BP1, RPS2, RPS20, RPS21, RPS23, RPS24, RPS25, RPS26, RPS27, RPS27A, RPS27AP5, RPS27L, RPS28, RPS29, RPS3, RPS3A, RPS4X, RPS4Y1, RPS5, RPS6, RPS6KA1, RPS6KA2, RPS6KA3,
RPS6KA4, RPS6KA5, RPS6KB1, RPS6KB2, RPS6KC1, RPS6KL1, RPS7, RPS8, RPS9, RPSA, RPTOR, RPUSD1, RPUSD2, RPUSD3, RPUSD4, RRAD, RRAGA, RRAGB, RRAGC, RRAGD, RRAS, RRAS2, RRBP1, RREB1, RRM1,
RRM2, RRM2B, RRN3, RRP1, RRP12, RRP15, RRP1B, RRP36, RRP7A, RRP8, RRP9, RRS1, RSAD1, RSAD2, RSBN1, RSBN1L, RSF1, RSKR, RSL1D1, RSL24D1, RSPH1, RSPH14, RSPH3, RSPH4A, RSPH6A,
RSPH9, RSPO2, RSPO3, RSPO4, RSPRY1, RSRC1, RSRC2, RSRP1, RSU1, RTBDN, RTCA, RTCB, RTEL1, RTEL1-TNFRSF6B, RTF1, RTF2, RTKN, RTKN2, RTL10, RTL3, RTL5, RTL6, RTL8A, RTL8B, RTL8C,
RTN1, RTN2, RTN3, RTN4, RTN4IP1, RTN4R, RTN4RL1, RTN4RL2, RTP3, RTP4, RTP5, RTRAF, RTTN, RUBCN, RUBCNL, RUFY1, RUFY2, RUFY3, RUFY4, RUMY1, RUMY2, RUNDC1, RUNDC3A, RUNDC3B, RUNX1,
RUNX1T1, RUNX2, RUNX3, RUSC1, RUSC2, RUSF1, RUVBL1, RUVBL2, RWDD1, RWDD2A, RWDD2B, RWDD3, RWDD4, RXFP1, RXFP4, RXRA, RXRB, RXYLT1, RYBP, RYK, RYR1, RYR2, RYR3, S100A1, S100A10,
S100A11, S100A12, S100A13, S100A14, S100A16, S100A2, S100A3, S100A4, S100A5, S100A6, S100A7A, S100A8, S100A9, S100B, S100G, S100P, S100PBP, S100Z, S1PR1, S1PR2, S1PR3, S1PR4, S1PR5, SAA1, SAAL1,
SAC3D1, SACK1A, SACK1B, SACK1C, SACK1D, SACK1E, SACK1F, SACK1G, SACK1H, SACM1L, SACS, SAE1, SAFB, SAFB2, SAG, SALL1, SALL2, SALL3, SALL4, SAMD10, SAMD11, SAMD12, SAMD13, SAMD14, SAMD15,
SAMD3, SAMD4A, SAMD4B, SAMD5, SAMD8, SAMD9L, SAMHD1, SAMM50, SAMSN1, SAMTOR, SANBR, SAP130, SAP18, SAP25, SAP30, SAP30BP, SAP30L, SAPCD2, SAR1A, SAR1B, SARAF, SARDH, SARM1, SARNP, SARS1,
SARS2, SART1, SART3, SASH1, SASH3, SASS6, SAT1, SAT2, SATB1, SATB2, SATL1, SAV1, SAXO1, SAXO2, SAXO5, SAXO6, SAYSD1, SBDS, SBF1, SBF2, SBK1, SBK2, SBK3, SBNO1, SBNO2,
SBSN, SBSPON, SC5D, SCAF1, SCAF11, SCAF4, SCAF8, SCAI, SCAMP1, SCAMP2, SCAMP3, SCAMP4, SCAMP5, SCAND1, SCAND3, SCAP, SCAPER, SCARA3, SCARA5, SCARB1, SCARB2, SCARF1, SCARF2, SCCPDH, SCD,
SCD5, SCEL, SCFD1, SCFD2, SCG2, SCG3, SCG5, SCGB1D2, SCGB2A1, SCGB2B2, SCGB3A1, SCGB3A2, SCHIP1, SCIMP, SCIN, SCLT1, SCLY, SCMH1, SCML1, SCML2, SCML4, SCN1A, SCN1B, SCN2A, SCN3A,
SCN3B, SCN4A, SCN4B, SCN5A, SCN7A, SCN8A, SCN9A, SCNM1, SCNN1A, SCNN1D, SCNN1G, SCO1, SCO2, SCOC, SCP2, SCPEP1, SCRIB, SCRN1, SCRN2, SCRN3, SCRT1, SCRT2, SCT, SCUBE1, SCUBE2,
SCUBE3, SCX, SCYGR1, SCYGR10, SCYGR3, SCYGR4, SCYL1, SCYL2, SCYL3, SDAD1, SDC1, SDC2, SDC3, SDC4, SDCBP, SDCBP2, SDCCAG8, SDE2, SDF2, SDF2L1, SDF4, SDHA, SDHAF1, SDHAF2, SDHAF3,
SDHAF4, SDHB, SDHC, SDHD, SDK1, SDK2, SDR39U1, SDR42E1, SDR9C7, SDS, SDSL, SEC11A, SEC11C, SEC13, SEC14L1, SEC14L2, SEC14L4, SEC14L5, SEC14L6, SEC16A, SEC16B, SEC22A, SEC22B, SEC22C, SEC23A,
SEC23B, SEC23IP, SEC24A, SEC24B, SEC24C, SEC24D, SEC31A, SEC31B, SEC61A1, SEC61A2, SEC61B, SEC61G, SEC62, SEC63, SECISBP2, SECISBP2L, SECTM1, SEH1L, SEL1L, SEL1L2, SEL1L3, SELENBP1, SELENOF, SELENOH, SELENOI,
SELENOK, SELENOM, SELENON, SELENOO, SELENOP, SELENOS, SELENOT, SELENOV, SELENOW, SELL, SELPLG, SEM1, SEMA3A, SEMA3B, SEMA3C, SEMA3D, SEMA3E, SEMA3F, SEMA3G, SEMA4A, SEMA4B, SEMA4C, SEMA4D, SEMA4F, SEMA4G,
SEMA5A, SEMA5B, SEMA6A, SEMA6B, SEMA6C, SEMA7A, SEMG1, SENP1, SENP2, SENP3, SENP3-EIF4A1, SENP5, SENP6, SENP7, SENP8, SEPHS1, SEPHS2, SEPSECS, SEPTIN1, SEPTIN10, SEPTIN11, SEPTIN12, SEPTIN2, SEPTIN3, SEPTIN4,
SEPTIN5, SEPTIN6, SEPTIN7, SEPTIN8, SEPTIN9, SERAC1, SERBP1, SERF2, SERGEF, SERHL2, SERINC1, SERINC2, SERINC3, SERINC4, SERINC5, SERP1, SERP2, SERPINA1, SERPINA10, SERPINA11, SERPINA12, SERPINA3, SERPINA7, SERPINB1, SERPINB10,
SERPINB2, SERPINB4, SERPINB6, SERPINB7, SERPINB8, SERPINB9, SERPIND1, SERPINE1, SERPINE2, SERPINF1, SERPINF2, SERPINH1, SERPINI1, SERTAD1, SERTAD2, SERTAD3, SERTAD4, SERTM1, SESN1, SESN2, SESN3, SESTD1, SET, SETBP1, SETD1A,
SETD1B, SETD2, SETD3, SETD4, SETD5, SETD6, SETD7, SETD9, SETDB1, SETDB2, SETMAR, SETX, SEZ6, SEZ6L, SEZ6L2, SF1, SF3A1, SF3A2, SF3A3, SF3B1, SF3B2, SF3B3, SF3B4, SF3B5, SF3B6,
SFI1, SFMBT1, SFMBT2, SFN, SFPQ, SFR1, SFRP1, SFRP2, SFRP4, SFRP5, SFSWAP, SFT2D1, SFT2D2, SFT2D3, SFTA2, SFTA3, SFTPA1, SFTPA2, SFTPB, SFTPC, SFTPD, SFXN1, SFXN2, SFXN3, SFXN4,
SFXN5, SGCA, SGCB, SGCD, SGCE, SGCZ, SGF29, SGIP1, SGK1, SGK2, SGK3, SGMS1, SGMS2, SGO1, SGO2, SGPL1, SGPP1, SGPP2, SGSH, SGSM1, SGSM2, SGSM3, SGTA, SGTB, SH2B1,
SH2B2, SH2B3, SH2D2A, SH2D3A, SH2D3C, SH2D4A, SH2D4B, SH2D5, SH2D6, SH2D7, SH3BGR, SH3BGRL, SH3BGRL2, SH3BGRL3, SH3BP1, SH3BP2, SH3BP4, SH3BP5, SH3BP5L, SH3D19, SH3GL1, SH3GL2, SH3GL3, SH3GLB1, SH3GLB2,
SH3KBP1, SH3PXD2A, SH3PXD2B, SH3RF1, SH3RF2, SH3RF3, SH3TC1, SH3TC2, SH3YL1, SHANK1, SHANK2, SHANK3, SHARPIN, SHB, SHBG, SHC1, SHC2, SHC3, SHC4, SHCBP1, SHD, SHE, SHF, SHFL, SHH,
SHISA2, SHISA3, SHISA4, SHISA5, SHISA8, SHISA9, SHISAL2A, SHISAL2B, SHKBP1, SHLD1, SHLD2, SHLD3, SHMT1, SHMT2, SHOC1, SHOC2, SHOX, SHOX2, SHPK, SHPRH, SHQ1, SHROOM1, SHROOM2, SHROOM3, SHROOM4,
SHTN1, SIAE, SIAH1, SIAH2, SIDT1, SIDT2, SIGIRR, SIGLEC10, SIGLEC12, SIGLEC14, SIGLEC15, SIGLEC5, SIGLEC6, SIGLEC8, SIGLEC9, SIGLECL1, SIGMAR1, SIK2, SIK3, SIKE1, SIL1, SIM1, SIM2, SIMC1, SIN3A,
SIN3B, SINHCAF, SIPA1, SIPA1L1, SIPA1L3, SIRAL1, SIRAL2, SIRPA, SIRPB1, SIRPB2, SIRPG, SIRT1, SIRT2, SIRT3, SIRT4, SIRT5, SIRT6, SIRT7, SIT1, SIVA1, SIX1, SIX2, SIX3, SIX4, SIX5,
SIX6, SKA1, SKA2, SKA3, SKAP1, SKAP2, SKI, SKIC2, SKIC3, SKIC8, SKIDA1, SKIL, SKOR2, SKP1, SKP2, SLA, SLA2, SLAIN1, SLAIN2, SLAMF1, SLAMF6, SLAMF7, SLAMF8, SLBP, SLC10A1,
SLC10A2, SLC10A3, SLC10A4, SLC10A7, SLC11A2, SLC12A1, SLC12A2, SLC12A4, SLC12A5, SLC12A6, SLC12A7, SLC12A8, SLC12A9, SLC13A2, SLC13A3, SLC13A4, SLC13A5, SLC14A1, SLC14A2, SLC15A1, SLC15A3, SLC15A4, SLC16A1, SLC16A10, SLC16A11,
SLC16A13, SLC16A14, SLC16A2, SLC16A3, SLC16A4, SLC16A5, SLC16A6, SLC16A7, SLC16A9, SLC17A1, SLC17A2, SLC17A3, SLC17A5, SLC17A7, SLC17A9, SLC18A2, SLC18B1, SLC19A1, SLC19A2, SLC19A3, SLC1A1, SLC1A2, SLC1A3, SLC1A4, SLC1A5,
SLC1A6, SLC1A7, SLC20A1, SLC20A2, SLC22A11, SLC22A13, SLC22A15, SLC22A16, SLC22A17, SLC22A23, SLC22A24, SLC22A3, SLC22A31, SLC22A4, SLC22A5, SLC22A7, SLC22A8, SLC22A9, SLC23A2, SLC23A3, SLC24A1, SLC24A2, SLC24A3, SLC24A4, SLC25A1,
SLC25A10, SLC25A11, SLC25A12, SLC25A13, SLC25A14, SLC25A15, SLC25A16, SLC25A17, SLC25A18, SLC25A19, SLC25A20, SLC25A21, SLC25A22, SLC25A23, SLC25A24, SLC25A25, SLC25A26, SLC25A27, SLC25A28, SLC25A29, SLC25A3, SLC25A30, SLC25A32, SLC25A33, SLC25A34,
SLC25A35, SLC25A36, SLC25A37, SLC25A38, SLC25A39, SLC25A4, SLC25A40, SLC25A42, SLC25A43, SLC25A44, SLC25A45, SLC25A46, SLC25A47, SLC25A48, SLC25A5, SLC25A51, SLC25A53, SLC25A6, SLC26A1, SLC26A10P, SLC26A11, SLC26A2, SLC26A4, SLC26A5, SLC26A6,
SLC26A7, SLC26A8, SLC26A9, SLC27A1, SLC27A2, SLC27A3, SLC27A4, SLC27A5, SLC27A6, SLC28A3, SLC29A1, SLC29A2, SLC29A3, SLC2A1, SLC2A11, SLC2A12, SLC2A13, SLC2A14, SLC2A2, SLC2A3, SLC2A4, SLC2A4RG, SLC2A5, SLC2A6, SLC2A8,
SLC2A9, SLC30A1, SLC30A2, SLC30A3, SLC30A4, SLC30A5, SLC30A6, SLC30A7, SLC30A9, SLC31A1, SLC31A2, SLC32A1, SLC33A1, SLC33A2, SLC34A1, SLC34A2, SLC34A3, SLC35A1, SLC35A2, SLC35A3, SLC35A4, SLC35A5, SLC35B1, SLC35B2, SLC35B3,
SLC35B4, SLC35C1, SLC35D1, SLC35D2, SLC35D3, SLC35D4, SLC35E1, SLC35E2A, SLC35E2B, SLC35E3, SLC35E4, SLC35F1, SLC35F2, SLC35F3, SLC35F5, SLC35F6, SLC35G1, SLC35G2, SLC35G6, SLC35H1, SLC36A1, SLC36A4, SLC37A1, SLC37A2, SLC37A3,
SLC38A1, SLC38A10, SLC38A11, SLC38A12, SLC38A2, SLC38A3, SLC38A5, SLC38A6, SLC38A7, SLC38A8, SLC38A9, SLC39A1, SLC39A10, SLC39A11, SLC39A13, SLC39A14, SLC39A2, SLC39A3, SLC39A4, SLC39A6, SLC39A7, SLC39A8, SLC39A9, SLC3A2, SLC40A1,
SLC41A1, SLC41A2, SLC41A3, SLC43A1, SLC43A2, SLC43A3, SLC44A1, SLC44A2, SLC44A3, SLC44A4, SLC45A1, SLC45A3, SLC45A4, SLC46A1, SLC46A2, SLC46A3, SLC47A1, SLC47A2, SLC48A1, SLC49A3, SLC49A4, SLC4A10, SLC4A11, SLC4A1AP, SLC4A2,
SLC4A4, SLC4A5, SLC4A7, SLC4A8, SLC50A1, SLC51A, SLC51B, SLC52A1, SLC52A2, SLC52A3, SLC5A1, SLC5A10, SLC5A11, SLC5A2, SLC5A3, SLC5A5, SLC5A6, SLC5A7, SLC60A1, SLC60A2, SLC61A1, SLC66A1, SLC66A1LP, SLC66A2, SLC66A3,
SLC67A1, SLC67A1-AS, SLC67A2, SLC68A1, SLC6A11, SLC6A12, SLC6A13, SLC6A14, SLC6A16, SLC6A17, SLC6A2, SLC6A20, SLC6A3, SLC6A4, SLC6A6, SLC6A7, SLC6A8, SLC6A9, SLC71A1, SLC71A2, SLC71A3P, SLC75A1, SLC7A1, SLC7A10, SLC7A11,
SLC7A13, SLC7A14, SLC7A2, SLC7A5, SLC7A6, SLC7A6OS, SLC7A7, SLC7A8, SLC7A9, SLC8A1, SLC8A2, SLC8A3, SLC8B1, SLC9A1, SLC9A2, SLC9A3, SLC9A5, SLC9A6, SLC9A7, SLC9A8, SLC9A9, SLC9B1, SLC9B2, SLC9D1, SLCO1B3,
SLCO2A1, SLCO2B1, SLCO3A1, SLCO4A1, SLCO4C1, SLCO5A1, SLF1, SLF2, SLFN11, SLFN12, SLFN12L, SLFN13, SLFN14, SLFN5, SLFNL1, SLIRP, SLIRP-OT1, SLIT1, SLIT2, SLIT3, SLITRK1, SLITRK3, SLITRK4, SLITRK5, SLITRK6,
SLK, SLMAP, SLPI, SLTM, SLU7, SLX4, SLX4IP, SLX9, SMAD1, SMAD2, SMAD3, SMAD4, SMAD5, SMAD6, SMAD7, SMAD9, SMAGP, SMAP1, SMAP2, SMARCA1, SMARCA2, SMARCA4, SMARCA5, SMARCAD1, SMARCAL1,
SMARCB1, SMARCC1, SMARCC2, SMARCD1, SMARCD2, SMARCD3, SMARCE1, SMC1A, SMC1B, SMC2, SMC3, SMC4, SMC5, SMC6, SMCHD1, SMCO1, SMCO2, SMCO4, SMCR8, SMDT1, SMG1, SMG5, SMG6, SMG7, SMG8,
SMG9, SMIM1, SMIM10, SMIM10L1, SMIM10L2A, SMIM10L2B, SMIM12, SMIM13, SMIM14, SMIM15, SMIM19, SMIM20, SMIM22, SMIM24, SMIM26, SMIM29, SMIM30, SMIM31, SMIM33, SMIM35, SMIM36, SMIM39, SMIM41, SMIM5, SMIM7,
SMIM8, SMKR1, SMLR1, SMNDC1, SMO, SMOC1, SMOC2, SMOX, SMPD1, SMPD2, SMPD3, SMPD4, SMPDL3B, SMR3B, SMS, SMTN, SMTNL2, SMU1, SMUG1, SMURF1, SMURF2, SMYD1, SMYD2, SMYD3, SMYD4,
SMYD5, SNAI1, SNAI2, SNAI3, SNAP23, SNAP25, SNAP29, SNAP47, SNAP91, SNAPC1, SNAPC2, SNAPC3, SNAPC4, SNAPC5, SNAPIN, SNCAIP, SNCB, SNCG, SND1, SNED1, SNF8, SNIP1, SNN, SNORC, SNPH,
SNRK, SNRNP200, SNRNP25, SNRNP27, SNRNP35, SNRNP40, SNRNP48, SNRNP70, SNRPA, SNRPA1, SNRPB, SNRPB2, SNRPC, SNRPD1, SNRPD2, SNRPD3, SNRPE, SNRPF, SNRPG, SNRPN, SNTA1, SNTB1, SNTB2, SNTG1, SNTG2,
SNU13, SNUPN, SNURF, SNW1, SNX1, SNX10, SNX11, SNX12, SNX13, SNX14, SNX15, SNX16, SNX17, SNX18, SNX19, SNX2, SNX20, SNX21, SNX22, SNX24, SNX25, SNX27, SNX29, SNX3, SNX30,
SNX31, SNX32, SNX33, SNX4, SNX5, SNX6, SNX7, SNX8, SNX9, SOAT1, SOAT2, SOBP, SOCS1, SOCS2, SOCS3, SOCS4, SOCS5, SOCS6, SOCS7, SOD1, SOD2, SOD3, SOHLH1, SOHLH2, SON,
SORBS1, SORBS2, SORBS3, SORCS2, SORCS3, SORD, SORL1, SORT1, SOS1, SOS2, SOST, SOWAHA, SOWAHB, SOWAHC, SOWAHD, SOX1, SOX10, SOX11, SOX12, SOX13, SOX14, SOX15, SOX17, SOX18, SOX2,
SOX21, SOX5, SOX6, SOX7, SOX8, SOX9, SP1, SP100, SP110, SP140, SP140L, SP2, SP3, SP4, SP5, SP6, SP7, SP8, SP9, SPA17, SPAAR, SPACA3, SPACA4, SPACA5, SPACA6,
SPACA9, SPACDR, SPAG1, SPAG16, SPAG17, SPAG4, SPAG5, SPAG6, SPAG7, SPAG8, SPAG9, SPARC, SPART, SPAST, SPATA1, SPATA12, SPATA13, SPATA17, SPATA18, SPATA2, SPATA20, SPATA24, SPATA2L, SPATA31G1, SPATA32,
SPATA33, SPATA4, SPATA6, SPATA6L, SPATA7, SPATC1, SPATC1L, SPATS1, SPATS2, SPATS2L, SPC24, SPC25, SPCS1, SPCS2, SPCS3, SPDEF, SPDL1, SPDYA, SPDYC, SPECC1, SPECC1L, SPEF1, SPEF2, SPEG, SPEM3,
SPEN, SPESP1, SPG11, SPG21, SPG7, SPHK1, SPHK2, SPI1, SPIB, SPICE1, SPIDR, SPIN1, SPIN2A, SPIN2B, SPIN3, SPIN4, SPINDOC, SPINK2, SPINK4, SPINK5, SPINT1, SPINT2, SPIRE1, SPIRE2, SPMAP2L

Transcription factor: TCF12 (transcription factor 12)
